Organism: Sus scrofa
Source: Gene Ontology annotations
Aspect: molecular function
Evidence codes: IEA electronic annotation

Genes annotated directly (2):
- PNPLA3 (patatin like phospholipase domain containing 3): enables, IEA
- FABP1 (fatty acid binding protein 1): enables, IEA

GO term: long-chain fatty acyl-CoA binding
Binding to a long-chain fatty acyl-CoA, any derivative of coenzyme A in which the sulfhydryl group is in a thioester linkage with a long-chain fatty-acyl group. A long-chain fatty acid has an aliphatic tail containing 13 to 22 carbons.
Identifier: GO:0036042
Synonyms: long-chain fatty acyl-coenyme A binding
Parent terms: is a fatty-acyl-CoA binding
